Organism: Homo sapiens
Source: GeneSigDB
Tissue: Stem Cell
Study organism: Human
Platform: affy_U133A
Source paper: PMID 15955831, SuppTable11

Genes (21):
- PSAT1 (phosphoserine aminotransferase 1)
- CALB1 (calbindin 1)
- CTH (cystathionine gamma-lyase)
- RAP1GAP (RAP1 GTPase activating protein)
- PHF21B (PHD finger protein 21B)
- ANK1 (ankyrin 1)
- VSIG4 (V-set and immunoglobulin domain containing 4)
- CR1 (complement C3b/C4b receptor 1 (Knops blood group))
- CCL13 (C-C motif chemokine ligand 13)
- CCL2 (C-C motif chemokine ligand 2)
- RAB6A (RAB6A, member RAS oncogene family)
- CCRL2 (C-C motif chemokine receptor like 2)
- PHLPP2 (PH domain and leucine rich repeat protein phosphatase 2)
- TMOD1 (tropomodulin 1)
- FKBP1B (FKBP prolyl isomerase 1B)
- SMOX (spermine oxidase)
- HPS1 (HPS1 biogenesis of lysosomal organelles complex 3 subunit 1)
- MARCO (macrophage receptor with collagenous structure)
- SLC7A11 (solute carrier family 7 member 11)
- PPP2R5B (protein phosphatase 2 regulatory subunit B'beta)
- CD86 (CD86 molecule)

Signature: StemCell_Komor05_21genes_ErythropoieticDifferentiation
SuppTable 1. Genes continuously regulated during erythropoietic differentiation with continuously increasing expression
